Organism: Caenorhabditis elegans
Source: Alliance of Genome Resources disease annotations
Evidence codes: IEA electronic annotation

Associated genes (1):
- clpf-1 (Clp1 C-terminal domain-containing protein;Protein clpf-1): implicated via orthology, IEA based on CLP1 (Hsa), Clp1 (Mmu), cbc (Dme)

Disease: pontocerebellar hypoplasia type 10
A pontocerebellar hypoplasia that is characterized by severe developmental delays, progressive microcephaly, spasticity and seizure, has material basis in autosomal recessive inheritance of mutation in the CLP1 gene.
Identifier: DOID:0060279
Synonyms: PCH10
Parent terms: is a pontocerebellar hypoplasia
